Organism: Homo sapiens
Source: DSigDB
Evidence: Therapeutic Target Database

Inhibitor (4):
- GABRA2 (gamma-aminobutyric acid type A receptor subunit alpha2)
- GABRA3 (gamma-aminobutyric acid type A receptor subunit alpha3)
- GABRA5 (gamma-aminobutyric acid type A receptor subunit alpha5)
- GABRG2 (gamma-aminobutyric acid type A receptor subunit gamma2)

Compound: CHEMBL87331
